Organism: Homo sapiens
Source: Harmonizome dataset GO Biological Process Annotations 2015
Set type: biological process

Genes (232):
ABCB11, ABCC2, ABCC3, ABCD1, ACACA, ACACB, ACE, ACSL1, ACSL3, ACSL4, ACSL6, AGXT, AKR1C1, AKR1C4, ALB, ANXA1, APBA1, APOE, AQP8, AQP9, ARL6IP5, ATP8B1, BAAT, BDKRB2, BDNF,
CACNA1A, CACNB4, CD36, CLN3, CLN8, CPLX1, CPT1A, CPT1B, CPT2, CROT, CTNS, DRD2, DRD3, DRD4, EMB, FABP1, FABP3, FABP6, FOLR1, FOLR2, FOLR3, GIPC1, GLS, GLS2, GOT2,
GRM2, HTT, KCNJ10, KISS1R, LCN1, LCN12, MFSD2A, MIP, MPC1, MPC1L, MPC2, MYO6, NFKBIE, NHERF1, NMB, NMUR2, NTRK2, OCA2, PDPN, PDZK1, PEX3, PLA2G1B, PLA2G4A, PLA2G4F, PLA2G5,
PLIN2, PNPLA8, PPARA, PPARD, PPARG, PPFIA1, PPFIA2, PPFIA3, PPFIA4, PRAF2, PRKAA2, PRKAB2, PRKAG2, PSEN1, RAB3A, RIMS1, SERINC1, SERINC2, SERINC3, SERINC5, SFXN5, SH3BP4, SLC10A1, SLC10A2, SLC10A3,
SLC10A4, SLC10A5, SLC10A6, SLC11A1, SLC13A2, SLC13A3, SLC13A5, SLC15A4, SLC16A1, SLC16A10, SLC16A11, SLC16A12, SLC16A13, SLC16A14, SLC16A2, SLC16A3, SLC16A4, SLC16A5, SLC16A6, SLC16A7, SLC16A8, SLC16A9, SLC17A5, SLC17A6, SLC17A7,
SLC17A8, SLC19A1, SLC19A2, SLC1A1, SLC1A2, SLC1A3, SLC1A4, SLC1A5, SLC1A6, SLC1A7, SLC22A13, SLC22A16, SLC22A4, SLC22A5, SLC22A6, SLC22A9, SLC23A1, SLC23A2, SLC25A1, SLC25A10, SLC25A11, SLC25A12, SLC25A13, SLC25A15, SLC25A17,
SLC25A20, SLC25A22, SLC25A26, SLC25A32, SLC26A1, SLC26A6, SLC26A7, SLC26A8, SLC27A1, SLC27A2, SLC27A4, SLC27A5, SLC27A6, SLC32A1, SLC35D1, SLC36A1, SLC36A2, SLC36A3, SLC36A4, SLC38A1, SLC38A10, SLC38A11, SLC38A2, SLC38A3, SLC38A4,
SLC38A5, SLC38A6, SLC38A7, SLC38A8, SLC38A9, SLC3A1, SLC3A2, SLC43A1, SLC43A2, SLC46A1, SLC51A, SLC51B, SLC5A6, SLC66A1, SLC6A1, SLC6A11, SLC6A12, SLC6A13, SLC6A14, SLC6A15, SLC6A17, SLC6A18, SLC6A19, SLC6A20, SLC6A5,
SLC6A6, SLC6A7, SLC6A8, SLC6A9, SLC7A1, SLC7A10, SLC7A11, SLC7A13, SLC7A14, SLC7A2, SLC7A3, SLC7A4, SLC7A5, SLC7A6, SLC7A7, SLC7A8, SLC7A9, SLCO1A2, SLCO1B1, SLCO1B3, SLCO2A1, SNAP25, SPX, STARD10, STX1A,
STXBP1, SYT1, TRPC4, TSPOAP1, UNC13B, VAMP2, XK

Set: carboxylic acid transport
The directed movement of carboxylic acids into, out of or within a cell, or between cells, by means of some agent such as a transporter or pore. Carboxylic acids are organic acids containing one or more carboxyl (COOH) groups or anions (COO-). (Gene Ontology, GO_0046942)
Link: http://amigo.geneontology.org/amigo/term/GO:0046942
